Organism: Homo sapiens
Source: Enrichr library BioPlanet 2019
Set type: genes taking part in a curated pathway
Resource: https://tripod.nih.gov/bioplanet/

Genes (91):
- ASCL1 (achaete-scute family bHLH transcription factor 1)
- AXIN1 (axin 1)
- AXIN2 (axin 2)
- BMP4 (bone morphogenetic protein 4)
- BMP7 (bone morphogenetic protein 7)
- CDH1 (cadherin 1)
- CDH2 (cadherin 2)
- CDH6 (cadherin 6)
- CDH7 (cadherin 7)
- COL11A2 (collagen type XI alpha 2 chain)
- COL2A1 (collagen type II alpha 1 chain)
- CTBP2 (C-terminal binding protein 2)
- CTNNB1 (catenin beta 1)
- DCT (dopachrome tautomerase)
- DLL1 (delta like canonical Notch ligand 1)
- DLL3 (delta like canonical Notch ligand 3)
- DLL4 (delta like canonical Notch ligand 4)
- DLX5 (distal-less homeobox 5)
- DVL1 (dishevelled segment polarity protein 1)
- DVL2 (dishevelled segment polarity protein 2)
- DVL3 (dishevelled segment polarity protein 3)
- ETS1 (ETS proto-oncogene 1, transcription factor)
- FGF19 (fibroblast growth factor 19)
- FGF2 (fibroblast growth factor 2)
- FGF8 (fibroblast growth factor 8)
- FGFR1 (fibroblast growth factor receptor 1)
- FGFR2 (fibroblast growth factor receptor 2)
- FGFR3 (fibroblast growth factor receptor 3)
- FOXD3 (forkhead box D3)
- FZD3 (frizzled class receptor 3)
- GBX2 (gastrulation brain homeobox 2)
- GFAP (glial fibrillary acidic protein)
- GJB1 (gap junction protein beta 1)
- GSK3B (glycogen synthase kinase 3 beta)
- HDAC1 (histone deacetylase 1)
- HDAC10 (histone deacetylase 10)
- HDAC11 (histone deacetylase 11)
- HDAC2 (histone deacetylase 2)
- HDAC3 (histone deacetylase 3)
- HDAC4 (histone deacetylase 4)
- HDAC5 (histone deacetylase 5)
- HDAC6 (histone deacetylase 6)
- HDAC7 (histone deacetylase 7)
- HDAC8 (histone deacetylase 8)
- HDAC9 (histone deacetylase 9)
- HES1 (hes family bHLH transcription factor 1)
- HES5 (hes family bHLH transcription factor 5)
- HEY2 (hes related family bHLH transcription factor with YRPW motif 2)
- ID1 (inhibitor of DNA binding 1)
- ISL1 (ISL LIM homeobox 1)
- ITGB1 (integrin subunit beta 1)
- LHX1 (LIM homeobox 1)
- LHX2 (LIM homeobox 2)
- MBP (myelin basic protein)
- MIA (MIA SH3 domain containing)
- MITF (melanocyte inducing transcription factor)
- MPZ (myelin protein zero)
- MSX1 (msh homeobox 1)
- MSX2 (msh homeobox 2)
- MYB (MYB proto-oncogene, transcription factor)
- MYC (MYC proto-oncogene, bHLH transcription factor)
- NEUROG1 (neurogenin 1)
- NFKB1 (nuclear factor kappa B subunit 1)
- NFKB2 (nuclear factor kappa B subunit 2)
- NOTCH1 (notch receptor 1)
- NOTCH2 (notch receptor 2)
- NOTCH3 (notch receptor 3)
- NOTCH4 (notch receptor 4)
- OLIG1 (oligodendrocyte transcription factor 1)
- OLIG2 (oligodendrocyte transcription factor 2)
- PAX3 (paired box 3)
- PAX7 (paired box 7)
- PHOX2B (paired like homeobox 2B)
- PMP22 (peripheral myelin protein 22)
- RAB4B (RAB4B, member RAS oncogene family)
- RBPJ (recombination signal binding protein for immunoglobulin kappa J region)
- RHOB (ras homolog family member B)
- SMAD1 (SMAD family member 1)
- SNAI1 (snail family transcriptional repressor 1)
- SNAI2 (snail family transcriptional repressor 2)
- SOX10 (SRY-box transcription factor 10)
- SOX5 (SRY-box transcription factor 5)
- SOX9 (SRY-box transcription factor 9)
- TCF4 (transcription factor 4)
- TCF7L1 (transcription factor 7 like 1)
- TFAP2A (transcription factor AP-2 alpha)
- TWIST1 (twist family bHLH transcription factor 1)
- WNT1 (Wnt family member 1)
- WNT3A (Wnt family member 3A)
- ZIC1 (Zic family zinc finger 1)
- ZIC5 (Zic family zinc finger 5)

Gene list: Neural crest differentiation
